Structure: ABplaaaap
Species: Caenorhabditis elegans
Database: WormBase anatomy annotations
Description: embryonic cell
Identifier: WBbt:0006625
Parent terms: is a embryonic cell

Genes expressed here (7):
- egl-18 (Putative transcription factor egl-18): WBPaper00004833
- elt-6 (Transcription factor elt-6): WBPaper00040986; WBPaper00004833
- hcp-3 (Histone H3-like centromeric protein hcp-3): uncertain, WBPaper00005281
- hlh-2 (Helix-loop-helix protein hlh-2): WBPaper00002826
- nhr-2 (Nuclear hormone receptor family member nhr-2): uncertain, WBPaper00002779
- pes-1 (Forkhead box protein pes-1): WBPaper00001926
- ten-1 (EGF-like domain-containing protein;Teneurin-1;Tox-GHH domain-containing protein): WBPaper00025239

Genes expressed here: WBPaper00040986 (29):
- lir-2 (C2H2-type domain-containing protein)
- myrf-2 (Myelin regulatory factor homolog 2, N-terminal)
- sup-37 (C2H2-type domain-containing protein)
- lin-26 (Transcription factor lin-26)
- fkh-4 (Forkhead box protein fkh-4)
- dpl-1 (Transcription factor dpl-1)
- sdz-28 (BTB domain-containing protein)
- egl-27 (Egg-laying defective protein 27;GATA-type domain-containing protein)
- T22C8.3 (C2H2-type domain-containing protein)
- swsn-7 (ARID domain-containing protein;SWI/SNF chromatin remodeling complex subunit swsn-7)
- gadr-1 (pseudo)
- sma-9 (Transcription factor sma-9)
- nhr-23 (Nuclear hormone receptor family member nhr-23)
- nhr-171 (Nuclear receptor domain-containing protein)
- R144.3 (C2H2-type domain-containing protein)
- glp-1 (glp-1/Notch intracellular domain)
- ceh-41 (Homeobox domain-containing protein)
- nfyb-1 (Nuclear transcription factor Y subunit nfyb-1)
- alr-1 (Homeobox ARX homolog alr-1)
- ceh-21 (Homeobox protein ceh-21)
- unc-130 (Forkhead box protein unc-130)
- eef-1A.1 (Elongation factor 1-alpha)
- C25D7.10 (TPT domain-containing protein)
- hmg-1.2 (High mobility group protein 1.2)
- pbrm-1 (Bromo domain-containing protein;HMG box domain-containing protein)
- saeg-2 (Suppressor of activated egl-4 protein 2)
- eor-1 (C2H2-type domain-containing protein;Zinc finger protein)
- F16B12.6 (DUF7747 domain-containing protein)
- dhhc-10 (Palmitoyltransferase)
